# regulation of oligodendrocyte differentiation

Organism: Mus musculus
Source: Gene Ontology annotations
Aspect: biological process
Evidence codes: IMP mutant phenotype; ISO sequence orthology

Any process that modulates the frequency, rate or extent of oligodendrocyte differentiation.

Genes annotated directly (8):
- Tcf7l2 (transcription factor 7 like 2, T cell specific, HMG box): acts upstream of or within, IMP (occurs in spinal cord white matter) PMID:19503085
- Opalin (oligodendrocytic myelin paranodal and inner loop protein): involved in, IMP PMID:30837646
- Dusp15 (dual specificity phosphatase-like 15): involved in, IMP PMID:22792334
- Dicer1 (dicer 1, ribonuclease type III): acts upstream of or within, IMP PMID:20223197
- Wdr1 (WD repeat domain 1): acts upstream of or within, ISO PMID:20631256
- Slc45a3 (solute carrier family 45, member 3): involved in, IMP PMID:22521588
- Sox1 (SRY (sex determining region Y)-box 1): involved in, IMP PMID:19723505
- Tnfrsf21 (tumor necrosis factor receptor superfamily, member 21): involved in, IMP PMID:21725297

Further genes annotated to more specific terms (48):
- Cxcr4 (C-X-C motif chemokine receptor 4)
- Mir219a-2 (microRNA 219a-2)
- Enpp2 (ectonucleotide pyrophosphatase/phosphodiesterase 2)
- Sirt2 (sirtuin 2)
- Prmt5 (protein arginine N-methyltransferase 5)
- Clcn2 (chloride channel, voltage-sensitive 2)
- Hdac1 (histone deacetylase 1)
- Id4 (inhibitor of DNA binding 4)
- Shh (sonic hedgehog signaling molecule)
- Zfp365 (zinc finger protein 365)
- Mir23a (microRNA 23a)
- Ctnnb1 (catenin beta 1)
- Qki (quaking, KH domain containing RNA binding)
- Hes1 (hes family bHLH transcription factor 1)
- Myrf (myelin regulatory factor)
- Notch1 (notch 1)
- Hdac2 (histone deacetylase 2)
- Nkx2-2 (NK2 homeobox 2)
- Dlx1 (distal-less homeobox 1)
- Tnfrsf1b (tumor necrosis factor receptor superfamily, member 1b)
- Tlr2 (toll-like receptor 2)
- Pparg (peroxisome proliferator activated receptor gamma)
- Bmp4 (bone morphogenetic protein 4)
- Tmem98 (transmembrane protein 98)
- Ptprz1 (protein tyrosine phosphatase receptor type Z, polypeptide 1)
- Tenm4 (teneurin transmembrane protein 4)
- Il33 (interleukin 33)
- Rheb (Ras homolog enriched in brain)
- Mdk (midkine)
- Id2 (inhibitor of DNA binding 2)
- Olig2 (oligodendrocyte transcription factor 2)
- Drd3 (dopamine receptor D3)
- Lingo1 (leucine rich repeat and Ig domain containing 1)
- Zfp488 (zinc finger protein 488)
- Daam2 (dishevelled associated activator of morphogenesis 2)
- Il34 (interleukin 34)
- Ptpra (protein tyrosine phosphatase receptor type A)
- Dusp10 (dual specificity phosphatase 10)
- Ptn (pleiotrophin)
- Nf1 (neurofibromin 1)
- Dag1 (dystroglycan 1)
- Aspa (aspartoacylase)
- Gsx2 (GS homeobox 2)
- Mtor (mechanistic target of rapamycin kinase)
- Dlx2 (distal-less homeobox 2)
- Mir219a-1 (microRNA 219a-1)
- Trp73 (transformation related protein 73)
- Hes5 (hes family bHLH transcription factor 5)

Identifier: GO:0048713
Parent terms: is a regulation of glial cell differentiation
Regulates: regulates oligodendrocyte differentiation
Child terms with annotated genes: positive regulation of oligodendrocyte differentiation (32); negative regulation of oligodendrocyte differentiation (16)
